Organism: Gallus gallus
Source: Gene Ontology annotations
Aspect: molecular function
Evidence codes: IEA electronic annotation

Genes annotated directly (1):
- NSDHL (NAD(P) dependent steroid dehydrogenase-like): enables, IEA

GO term: 3-beta-hydroxysteroid dehydrogenase [NAD(P)+]/C4-decarboxylase activity
Catalysis of the reaction: a 3-beta-hydroxysteroid-4-alpha-carboxylate + NADP+ = a 3-oxosteroid + CO2 + NADPH.
Identifier: GO:0000252
Synonyms: 3beta-hydroxy-4beta-methyl-5alpha-cholest-7-ene-4alpha-carboxylate:NAD(P)+ 3-oxidoreductase (decarboxylating); C-3 sterol dehydrogenase (C-4 sterol decarboxylase) activity
Parent terms: is a steroid dehydrogenase activity, acting on the CH-OH group of donors, NAD or NADP as acceptor
